TET2 (tet methylcytosine dioxygenase 2)
Homo sapiens, ChEA3 tissue library, urinary

Content: genes co-expressed with the factor in samples of this tissue

Co-expressed genes (300):
KMT2C, ELK4, REL, RP11-274B21.1, FRYL, USP34, RAB11FIP1P1, USF3, BLTP1, RP11-393I2.2, NF1, ZNF292, TIGD1, BAZ2B, ASH1L, GCSAML, VPS13D, ARID2, AAK1, SOS1, SPG11, RC3H1, MRTFB, SPATA31G1, ADGB,
RP11-420A21.1, LPP, RABGAP1L, POU5F2, NFAT5, SMG1, CLOCK, CHD9, VPS13C, RP11-454F8.2, VPS13B, SETD2, SIDT1, OMG, ARID1B, RP11-453N18.1, INO80D, TCP11L2, ARAP2, RP11-332O19.2, PRDM2, WDFY3, TRIM4, USP15, SCAF11,
PFN1P2, MBD5, CCSER1, MAML3, ATAD2B, RP11-162G10.1, POC1B, ATF7IP, ZNF407, B4GALNT2, INPP4B, ZNF493, TSHZ2, DDHD1, ZNF91, ZNF562, TBCK, BIRC6, AHR, GGNBP1, BRAF, ITSN2, ZNF808, RAPH1, BPTF,
DGKH, SPDYE16, NPAP1, BRWD3, ZNF160, SZT2, BMPR2, DDX18P5, RP11-793H13.12, DDX3P1, NDUFS5P1, LNPEP, RP11-351O1.4, MON2, FNTA, MCTP2, GDAP2, NOTCH2NLA, CHD2, RP11-56B16.1, AGO4, CYP3A5, RPL9P30, ZMYM2, RP11-176H8.1,
NBEAL1, ETV6, COX5BP3, RP11-177N22.2, GCSAM, RLIMP1, ERCC6, ARHGAP32, BNIP3P42, TPM3P9, SMG1P1, RP1-37M3.8, LONP2, PARP8, IKZF2, ZNF586, ZNF75BP, SERINC5, VPS8, RP11-82O19.2, ZFC3H1, LCOR, AP000769.1, ZNF708, INSYN2A,
ZNF528, ACP6, HEATR5B, FRK, MTCO3P11, REV1, ZNF81, ERVW-1, KLF3, MAPK10, ZNF846, TMEM154, ZNF655, RELCH, PRRC2C, SYNRG, ZBTB37, PSMD10P1, ZNF141, MAP3K2, RP11-188C12.2, PEAK1, ZNF280D, HLA-DQA1, LRBA,
PGAP1, ZBED6, MAST4, DDX18P1, HELZ, DENND4A, ESR2, AKAP11, RP11-255H23.2, AP004289.2, FBXL4, TULP4, RP11-74D7.1, ZNF571, RUFY2, AKAP13, SMG1P3, CFLAR, FSIP2, RP11-829H16.5, ANKMY1, MTCYBP3, RP11-17E4.1, AC006461.2, MLH3,
TANC2, PATJ, SPDYE10, ALPK1, AC003989.4, HNRNPRP1, UBR2, EP300, RP11-705C15.2, RP5-1049G16.4, SLC25A39P1, AC007000.10, TFPI, RP11-274J7.3, KIAA0825, EFCAB3, APOL4, RALGAPB, RP11-484L7.2, ZNF33BP1, ZNF611, MYCBP2, CMYA5, KYNU, STON2,
LHFPL5, ADAM32, NCOA2, RFX7, ATOSA, FRY, RP11-220I1.4, DIP2C-AS1, FAT1, SPICE1, ZNF440, ZFYVE26, RP11-1023L17.1, TNRC6B, RP11-22B10.3, NCOA3, CBLB, NAALADL2, USP31, CTD-2381F24.1, ZDHHC21, BRD10, LINS1, RP11-108A14.2, KARS1P1,
ZNF480, DOCK5, CCDC83, KMT2E, AC010240.2, UBN2, ACTR3C, TRIP11, MGA, POLR2J2, ASXL2, MARF1, CLASP2, RAD51B, RNASEL, AC009060.1, MAK, RP11-8L18.3, SETX, ZNF460, DENND1B, SLC68A2P, SEC24B, INTU, ATP9B,
SDR42E1, ZNF33A, BCAS3, BMP2KL, BNIP3P39, ZNF37A, ZNF626, RP11-354B3.1, TRIM38, KNOP1P2, PBX1, BNIP3P25, RP11-631M21.7, BICRAL, GS1-165B14.2, RNF213, PGBD2, CCNT2, MKLN1, RP11-271K11.5, PIKFYVE, RP1-315G1.1, PIK3C3, RP11-123N4.4, ZKSCAN1,
ALMS1, AC024560.3, ANKRD50, KMT2A, CRIPTOP5, NOPCHAP1, SKIL, TOGARAM1, PUM2, NPAS2, ZNF587B, SP100, TYRO3P, BNIP3P8, TRIM66, AKR1B15, INTS6, ZNF439, ALG13, KDM3A, AKAP9, CHRM5, ZNF107, RP11-99A14.1, AC026348.1
